Organism: Rattus norvegicus
Source: miEAA, miRWalk GO mature

microRNAs (1):
- rno-miR-499-5p

microRNA set: GO0033192 calmodulin dependent protein phosphatase activity
